Organism: Mus musculus
Source: Rat Genome Database disease ontology annotations
Evidence codes: IAGP association of genotype and phenotype; ISO sequence orthology

Genes annotated directly (1):
- Cox6a1 (cytochrome c oxidase subunit 6A1): IAGP from MouseDO; ISO from OMIM; ISO from ClinVar PMID:25152455

Disease: Charcot-Marie-Tooth disease recessive intermediate D
A Charcot-Marie-Tooth disease intermediate type that has material basis in homozygous mutation in the COX6A1 gene on chromosome 12q24.
Identifier: DOID:0110203
Synonyms: autosomal recessive intermediate Charcot-Marie-Tooth disease D; autosomal recessive intermediate Charcot-Marie-Tooth disease type D; CMTRID; COX6A1-RELATED CONDITION; RI-CMT type D
Parent terms: is a Charcot-Marie-Tooth disease intermediate type; is a autosomal recessive disease
